Phenotype: utilization of carbon source: decreased (antimycin A | sucrose)
Species: Saccharomyces cerevisiae S288C
Database: Saccharomyces Genome Database phenotype annotations
Parent terms: is a utilization of carbon source: decreased

Genes whose perturbation gives this phenotype (1):
- KCS1 (inositol polyphosphate kinase KCS1): unspecified, homozygous diploid, moderate growth defect relative to wt when grown on 2% sucrose in the presence of the electron trans PMID:38224949
